# NILUTAMIDE

Organism: Homo sapiens
Source: Harmonizome dataset DGIdb Drug Targets 2026
Set type: drug
Association: protein-drug associations by data aggregation and curation
Measurement: association by data aggregation

Genes (9):
- KLK3 (kallikrein related peptidase 3)
- PRL (prolactin)
- AR (androgen receptor)
- CYP2C9 (cytochrome P450 family 2 subfamily C member 9)
- CYP2C19 (cytochrome P450 family 2 subfamily C member 19)
- CYP1A2 (cytochrome P450 family 1 subfamily A member 2)
- CYP2D6 (cytochrome P450 family 2 subfamily D member 6 (gene/pseudogene))
- CYP3A4 (cytochrome P450 family 3 subfamily A member 4)
- NFE2L2 (NFE2 like bZIP transcription factor 2)

Link: https://dgidb.org/results?searchType=drug&searchTerms=NILUTAMIDE
